Negative Regulation of Kinase Activity (GO:0033673)
Homo sapiens, Enrichr library GO Biological Process 2026

Set type: genes annotated to a Gene Ontology biological process
Resource: http://www.geneontology.org/

Genes (26):
- PPIA (peptidylprolyl isomerase A)
- PRKN (parkin RBR E3 ubiquitin protein ligase)
- TARBP2 (TARBP2 subunit of RISC loading complex)
- DBNDD2 (dysbindin domain containing 2)
- AKT1S1 (AKT1 substrate 1)
- ITGB1BP1 (integrin subunit beta 1 binding protein 1)
- CEP43 (centrosomal protein 43)
- MIDN (midnolin)
- DEPTOR (DEP domain containing MTOR interacting protein)
- GSKIP (GSK3B interacting protein)
- YWHAG (tyrosine 3-monooxygenase/tryptophan 5-monooxygenase activation protein gamma)
- CEP85 (centrosomal protein 85)
- DAPK1 (death associated protein kinase 1)
- RTRAF (RNA transcription, translation and transport factor)
- PPM1E (protein phosphatase, Mg2+/Mn2+ dependent 1E)
- PRDX3 (peroxiredoxin 3)
- CHP1 (calcineurin like EF-hand protein 1)
- HNRNPU (heterogeneous nuclear ribonucleoprotein U)
- GCKR (glucokinase regulator)
- SFN (stratifin)
- RB1 (RB transcriptional corepressor 1)
- NPRL2 (NPR2 like, GATOR1 complex subunit)
- PTPRC (protein tyrosine phosphatase receptor type C)
- TAF7 (TATA-box binding protein associated factor 7)
- THY1 (Thy-1 cell surface antigen)
- CEACAM1 (CEA cell adhesion molecule 1)
